Organism: Homo sapiens
Source: ChEA3 tissue library, innate immunity
Content: genes co-expressed with the factor in samples of this tissue

Co-expressed genes (300):
MUC5AC ZBTB8B ZNF114 WDR31 CA5A ZNF829 PLPP2 SLC25A16 SPIRE2 ZBTB8A TSSC2 ZNF793 FAM221A ABCA13 TRIM73 ZNF556 ZNF891 MCF2L2 SPINK9 TYRO3 KCNJ6 GTF2IRD2 ZNF665 SLC35E3 FBXL18
ZNF383 RP11-111M22.2 RPS6KA5 RNFT2 CATSPERG MANSC1 TRIM72 CNKSR3 CACNA1A EFCAB11 PGM5P2 DAND5 GREB1 RASEF C2orf81 HSPA8P13 ZNF850 NOS1 ZNF8 CFAP97D1 YIPF4 ZNF426 AGXT C15orf40 FAM227A
GCNT3 PCDHB1 METTL2B TCF23 ZNF483 INMT CFAP54 ZNF347 TTPAL ADAMTSL3 SACK1F ZNF843 SAG GABPB2 ZNF527 RIMS2 RP11-307A17.2 AC073333.1 RP11-310H4.6 MORN3 TSPAN10 NEK5 MARVELD2 ASB3 FAM228B
AL023875.1 SHROOM4 ORC4 SCRG1 KCNH5 XPNPEP3 PDE4C AC008132.13 IZUMO2 ZNF788P TRMT9B AC073065.3 CDH7 ATP10B CHST6 ELAPOR1 ZNF26 CRPPA CYP3A5 CFAP221 ZC3H8 ZNF90P2 PKD1L2 OPRD1 ZIK1P1
DNAL1 CDKL5 NPFFR1 CPT1C METTL21A MGAT4C MYL1 C6orf132 GPALPP1 RP11-583F2.1 KCNA7 TBC1D8B WFDC1 C2CD3 ZNF70 TLCD2 TMEM45A ZNF442 FGF13 TRIML2 NMNAT1 PRSS27 GEMIN6 CFAP74 MPLKIP
PGBD4 PLA2R1 RP11-44D5.1 RILPL1 PDE11A MMS22L SEC14L6 MYLK3 EFHC1 MIPOL1 CHST12 LRRC74B MYO15A DEPDC4 AC009060.1 ALG14 EML6 SRRM4 USHBP1 DPPA4 CYP1A2 WTIP ZNF397 SMAD2 SPP2
RP5-994D16.11 CFAP92 GEMIN2P1 ZNF716 RBM22P2 ZNF396 HNRNPA1P54 CTD-2521M24.4 NOPCHAP1 KIR3DX1 KIF6 TTC19 POLN ZNF493 KLRD1 ZNF844 MRPS17P1 NAV3 ZNF835 STMND1 CTD-2554C21.2 AMN1 CMB9-22P13.1 CLDN4 DNAH2
LIPH ZNF667 CA5B SLC27A5 SLC35A3 DNASE1 ZNF37BP ADGRD2 FSIP2 MOGAT3 DISP2 ZNF490 TMTC3 GSDMB ZNF774 MAB21L3 PNLIPRP1 PATJ DNAJC22 HLA-V GDPGP1 AL354828.2 PDE10A ETFBKMT RPAP2
C4orf36 NANOG RIC3 SLC15A1 ZBTB25 HINFP GABBR2 CYB5R5 TFAP4 PRKN ELN PAAF1 C8orf34 ZNF555 KPNA5 AGBL4 AK7 RP11-451G4.2 INPP5F SLC35G5 ATP1A4 REXO1L1P EXOSC6 RIC8B SULT1B1
IGSF9 MARVELD3 H2BC26 RP11-578F21.4 CRX ANKS4B GALR1 GPLD1 GSTO2 HERC4 PTPN14 STAP2 HERC2P8 NEDD4 TMEM17 LCLAT1 GRM6 TMEM212 AC156455.2 IRAK1BP1 HOXB13 FAM153CP RHD ZNF320 SYT14
TRIM58 FRK METTL8 FUT2 TOGARAM2 TTLL5 TMEM116 AFG2A PPP1R13L FAM107A BTBD9 AARD SLC2A11 ADGRF1 ZNF280B ODF2L RP11-93O17.2 ZNF273 LCTL TVP23C KCNG4 C17orf75 GNB5 ZNF546 ZYG11A
MYCBPAP TSLIG3C ZSCAN30 CEP41 KLB CCNB3P1 RAD54L2 ZNF321P HERC2P5 PRDM16 POU2AF1 CTRC GOLGA6L22 METTL2A EFCAB12 GYG2P1 CYP4F8 ZNF208 GUSBP3 HSD17B2 C2CD4C TMEM68 PEX26 BTBD17 MAGEB18

Transcription factor: ZNF554 (zinc finger protein 554)
